# Infantile neurovisceral acid sphingomyelinase deficiency

Organism: Homo sapiens
Source: Orphanet rare diseases and associated genes

A rare, autosomal recessive, acid sphingomyelinase deficiency characterized clinically by onset in infancy or early childhood with failure to thrive, hepatosplenomegaly, interstitial lung disease and rapidly progressive neurodegenerative disorders.

Associated genes (1):
- SMPD1 (sphingomyelin phosphodiesterase 1): disease-causing germline mutation(s) (loss of function), PMID:19405096

Identifier: ORPHA:77292
Parent terms: is a Acid sphingomyelinase deficiency; is a Neurometabolic disease; is a Sphingolipidosis with epilepsy; is a Rare syndromic intellectual disability without multiple congenital anomalies/dysmorphic syndrome; is a Rare disorder with progressive predominantly macular disorder as a major feature
